Organism: Homo sapiens
Source: Enrichr library Jensen TISSUES (part 1 of 6)
Set type: genes or proteins expressed in a tissue or cell type
Resource: http://tissues.jensenlab.org/

Genes (15855):
61E3, A-575C2, A1BG, A2A3Q1, A2BGT6, A2M, A4D104, A4D1Z2, A4D251, A4GALT, A6NFM0, A8MUH5, A8MW02, A8MZ04, AAAS, AACS, AADAC, AADACL2, AADACL3, AADACL4, AADAT, AAGAB, AAK1, AAMDC, AAMP,
AAR2, AARD, AARS1, AARS2, AASDH, AASDHPPT, AASS, AATF, ABAT, ABCA1, ABCA10, ABCA12, ABCA13, ABCA2, ABCA3, ABCA5, ABCA6, ABCA7, ABCA8, ABCA9, ABCB1, ABCB10, ABCB11, ABCB4, ABCB5,
ABCB7, ABCB8, ABCB9, ABCC1, ABCC10, ABCC11, ABCC12, ABCC2, ABCC3, ABCC4, ABCC5, ABCC8, ABCC9, ABCD1, ABCD2, ABCD3, ABCD4, ABCE1, ABCF1, ABCF2, ABCF3, ABCG1, ABCG2, ABCG4, ABCG8,
ABHD1, ABHD10, ABHD11, ABHD12, ABHD12B, ABHD13, ABHD14B, ABHD15, ABHD16A, ABHD17B, ABHD17C, ABHD18, ABHD2, ABHD3, ABHD4, ABHD5, ABHD6, ABHD8, ABI1, ABI2, ABI3, ABI3BP, ABITRAM, ABL1, ABL2,
ABLIM1, ABLIM2, ABLIM3, ABR, ABRA, ABRACL, ABRAXAS1, ABRAXAS2, ABT1, ABTB1, ABTB2, ABTB3, AC002321, AC026703, AC092811, AC145205, AC145212, ACAA1, ACAA2, ACACA, ACACB, ACAD10, ACAD11, ACAD8, ACAD9,
ACADL, ACADM, ACADS, ACADSB, ACADVL, ACAP1, ACAP2, ACAP3, ACAT1, ACAT2, ACBD3, ACBD4, ACBD5, ACBD6, ACCS, ACCSL, ACD, ACE, ACE2, ACER1, ACER2, ACER3, ACHE, ACIN1, ACKR1,
ACKR2, ACKR3, ACLY, ACMSD, ACO1, ACO2, ACOD1, ACOT1, ACOT11, ACOT12, ACOT13, ACOT2, ACOT4, ACOT6, ACOT7, ACOT8, ACOT9, ACOX1, ACOX2, ACOX3, ACOXL, ACP1, ACP2, ACP3, ACP5,
ACP6, ACP7, ACRBP, ACSBG1, ACSBG2, ACSF2, ACSF3, ACSL1, ACSL3, ACSL4, ACSL5, ACSL6, ACSM1, ACSM3, ACSM5, ACSM6, ACSS1, ACSS2, ACSS3, ACTA1, ACTA2, ACTB, ACTBL2, ACTC1, ACTG1,
ACTG2, ACTL6A, ACTL7A, ACTL8, ACTL9, ACTMAP, ACTN1, ACTN2, ACTN4, ACTR10, ACTR1A, ACTR1B, ACTR2, ACTR3, ACTR3B, ACTR3C, ACTR5, ACTR6, ACTR8, ACTRT2, ACTRT3, ACVR1, ACVR1B, ACVR1C, ACVR2A,
ACVR2B, ACVRL1, ACY1, ACYP1, ACYP2, ADA, ADA2, ADAD1, ADAD2, ADAM10, ADAM12, ADAM15, ADAM17, ADAM19, ADAM2, ADAM22, ADAM23, ADAM28, ADAM29, ADAM32, ADAM33, ADAM7, ADAM8, ADAM9, ADAMDEC1,
ADAMTS1, ADAMTS10, ADAMTS12, ADAMTS13, ADAMTS14, ADAMTS15, ADAMTS17, ADAMTS18, ADAMTS19, ADAMTS2, ADAMTS20, ADAMTS3, ADAMTS4, ADAMTS5, ADAMTS6, ADAMTS7, ADAMTS8, ADAMTS9, ADAMTSL1, ADAMTSL2, ADAMTSL3, ADAMTSL4, ADAMTSL4-AS1, ADAMTSL5, ADAP2,
ADAR, ADARB1, ADARB2, ADAT1, ADAT2, ADCK1, ADCK2, ADCK5, ADCY1, ADCY10, ADCY2, ADCY3, ADCY4, ADCY5, ADCY6, ADCY7, ADCY8, ADCY9, ADD1, ADD2, ADD3, ADGB, ADGRA2, ADGRA3, ADGRB1,
ADGRB2, ADGRB3, ADGRD1, ADGRE2, ADGRE5, ADGRF1, ADGRF2P, ADGRF3, ADGRF4, ADGRF5, ADGRG1, ADGRG2, ADGRG3, ADGRG4, ADGRG5, ADGRG6, ADGRG7, ADGRL1, ADGRL2, ADGRL3, ADGRL4, ADGRV1, ADH1B, ADH5, ADH6,
ADHFE1, ADI1, ADIG, ADIPOQ, ADIPOR1, ADIPOR2, ADIRF, ADISSP, ADK, ADM, ADM2, ADNP, ADNP2, ADO, ADORA1, ADORA2A, ADORA2B, ADORA3, ADPGK, ADPRH, ADPRHL1, ADPRM, ADPRS, ADRA1A, ADRA2A,
ADRA2C, ADRB1, ADRB2, ADRB3, ADRM1, ADSL, ADSS1, ADSS2, ADTRP, AEBP1, AEBP2, AEN, AFAP1, AFAP1L1, AFAP1L2, AFDN, AFF1, AFF2, AFF3, AFF4, AFG1L, AFG2A, AFG2B, AFG3L2, AFM,
AFMID, AFP, AFTPH, AGA, AGAP1, AGAP2, AGAP3, AGAP4, AGAP5, AGAP6, AGAP7P, AGBL1, AGBL2, AGBL3, AGBL4, AGBL5, AGFG1, AGFG2, AGGF1, AGK, AGL, AGMO, AGO1, AGO2, AGO3,
AGO4, AGPAT1, AGPAT2, AGPAT3, AGPAT4, AGPAT5, AGPS, AGR2, AGR3, AGRN, AGRP, AGT, AGTPBP1, AGTR1, AGTR2, AGTRAP, AGXT, AHCTF1, AHCY, AHCYL1, AHCYL2, AHDC1, AHI1, AHNAK, AHNAK2,
AHR, AHSA1, AHSA2P, AHSG, AHSP, AIDA, AIF1, AIF1L, AIFM1, AIFM2, AIFM3, AIG1, AIM2, AIMP1, AIMP2, AIP, AIRE, AIRIM, AJAP1, AJM1, AJUBA, AK1, AK2, AK3, AK4,
AK5, AK7, AK8, AK9, AKAIN1, AKAP1, AKAP10, AKAP11, AKAP12, AKAP13, AKAP14, AKAP17A, AKAP19, AKAP3, AKAP4, AKAP5, AKAP6, AKAP7, AKAP8, AKAP8L, AKAP9, AKIP1, AKIRIN1, AKIRIN2, AKNA,
AKNAD1, AKR1A1, AKR1B1, AKR1B15, AKR1C1, AKR1C2, AKR1C3, AKR1C4, AKR1E2, AKR7A2, AKR7A3, AKT1, AKT1S1, AKT2, AKT3, AKTIP, AL137798, AL354822, AL354898, AL583828, AL592170, ALAD, ALAS1, ALAS2, ALB,
ALCAM, ALDH16A1, ALDH18A1, ALDH1A1, ALDH1A2, ALDH1A3, ALDH1B1, ALDH1L1, ALDH1L2, ALDH2, ALDH3A1, ALDH3A2, ALDH3B2, ALDH4A1, ALDH5A1, ALDH6A1, ALDH7A1, ALDH9A1, ALDOA, ALDOB, ALDOC, ALG1, ALG10, ALG10B, ALG12,
ALG13, ALG14, ALG2, ALG3, ALG5, ALG6, ALG8, ALG9, ALK, ALKAL1, ALKAL2, ALKBH1, ALKBH2, ALKBH3, ALKBH4, ALKBH5, ALKBH6, ALKBH7, ALKBH8, ALLC, ALMS1, ALOX12, ALOX15, ALOX15B, ALOX5,
ALOX5AP, ALOXE3, ALPG, ALPI, ALPK1, ALPK2, ALPK3, ALPL, ALPP, ALS2, ALS2CL, ALX1, ALYREF, AMACR, AMBN, AMBP, AMBRA1, AMD1, AMDHD1, AMDHD2, AMER3, AMFR, AMIGO1, AMIGO2, AMMECR1,
AMMECR1L, AMN, AMN1, AMOT, AMOTL1, AMOTL2, AMPD1, AMPD2, AMPD3, AMPH, AMT, AMTN, AMY1A, AMY2A, AMY2B, AMZ1, AMZ2, ANAPC1, ANAPC10, ANAPC11, ANAPC13, ANAPC15, ANAPC16, ANAPC2, ANAPC4,
ANAPC5, ANAPC7, ANG, ANGEL1, ANGEL2, ANGPT1, ANGPT2, ANGPT4, ANGPTL1, ANGPTL2, ANGPTL4, ANGPTL5, ANGPTL6, ANK1, ANK2, ANK3, ANKAR, ANKEF1, ANKFN1, ANKFY1, ANKH, ANKHD1, ANKIB1, ANKK1, ANKLE2,
ANKMY1, ANKMY2, ANKRA2, ANKRD1, ANKRD10, ANKRD11, ANKRD12, ANKRD13A, ANKRD13B, ANKRD13C, ANKRD13C-DT, ANKRD13D, ANKRD16, ANKRD17, ANKRD18A, ANKRD18B, ANKRD2, ANKRD20A1, ANKRD20A2P, ANKRD20A4P, ANKRD23, ANKRD24, ANKRD26, ANKRD27, ANKRD28,
ANKRD30A, ANKRD30B, ANKRD31, ANKRD33, ANKRD33B, ANKRD34A, ANKRD34B, ANKRD34C, ANKRD36, ANKRD37, ANKRD39, ANKRD40, ANKRD42, ANKRD44, ANKRD45, ANKRD46, ANKRD49, ANKRD50, ANKRD52, ANKRD53, ANKRD54, ANKRD55, ANKRD6, ANKRD61, ANKRD62,
ANKRD7, ANKRD9, ANKS1A, ANKS1B, ANKS3, ANKS6, ANKUB1, ANKZF1, ANLN, ANO1, ANO10, ANO2, ANO3, ANO4, ANO6, ANO8, ANO9, ANP32A, ANP32B, ANP32E, ANPEP, ANTKMT, ANTXR1, ANTXR2, ANXA1,
ANXA10, ANXA11, ANXA13, ANXA2, ANXA2R, ANXA3, ANXA4, ANXA5, ANXA6, ANXA7, ANXA8, ANXA8L1, ANXA9, AOAH, AOC1, AOC3, AOPEP, AOX1, AP1AR, AP1B1, AP1G1, AP1G2, AP1M1, AP1M2, AP1S1,
AP1S2, AP1S3, AP2A1, AP2A2, AP2B1, AP2M1, AP2S1, AP3B1, AP3B2, AP3D1, AP3M1, AP3M2, AP3S1, AP3S2, AP4B1, AP4E1, AP4M1, AP4S1, AP5M1, AP5S1, AP5Z1, APAF1, APBA1, APBA2, APBA3,
APBB1, APBB1IP, APBB2, APBB3, APC, APCDD1, APCS, APEH, APEX1, APEX2, APH1A, APH1B, API5, APIP, APLF, APLN, APLNR, APLP1, APLP2, APMAP, APOA1, APOA2, APOA4, APOA5, APOB,
APOBEC2, APOBEC3A, APOBEC3C, APOBEC3D, APOBEC3G, APOBR, APOC1, APOC2, APOC3, APOD, APOE, APOF, APOH, APOL1, APOL2, APOL3, APOL4, APOL5, APOL6, APOLD1, APOM, APOO, APOOL, APP, APPBP2,
APPL1, APPL2, APRG1, APRT, APTX, AQP1, AQP11, AQP3, AQP7, AQP9, AQR, ARAF, ARAP1, ARAP2, ARAP3, ARB2A, ARC, ARCN1, AREG, AREL1, ARF1, ARF3, ARF4, ARF5, ARF6,
ARFGAP1, ARFGAP2, ARFGAP3, ARFGEF1, ARFGEF2, ARFGEF3, ARFIP1, ARFIP2, ARFRP1, ARG1, ARG2, ARGLU1, ARHGAP1, ARHGAP10, ARHGAP11A, ARHGAP11B, ARHGAP12, ARHGAP15, ARHGAP17, ARHGAP18, ARHGAP19, ARHGAP20, ARHGAP21, ARHGAP22, ARHGAP23,
ARHGAP24, ARHGAP25, ARHGAP26, ARHGAP28, ARHGAP29, ARHGAP30, ARHGAP31, ARHGAP32, ARHGAP33, ARHGAP35, ARHGAP36, ARHGAP39, ARHGAP4, ARHGAP40, ARHGAP42, ARHGAP44, ARHGAP45, ARHGAP5, ARHGAP6, ARHGAP9, ARHGDIA, ARHGDIB, ARHGDIG, ARHGEF1, ARHGEF10,
ARHGEF10L, ARHGEF11, ARHGEF12, ARHGEF15, ARHGEF16, ARHGEF17, ARHGEF18, ARHGEF19, ARHGEF2, ARHGEF25, ARHGEF26, ARHGEF28, ARHGEF3, ARHGEF33, ARHGEF35, ARHGEF37, ARHGEF38, ARHGEF39, ARHGEF40, ARHGEF5, ARHGEF6, ARHGEF7, ARHGEF9, ARID1A, ARID1B,
ARID2, ARID3A, ARID3B, ARID4A, ARID5A, ARID5B, ARIH1, ARIH2, ARK2C, ARK2N, ARL1, ARL10, ARL11, ARL13A, ARL13B, ARL14, ARL14EP, ARL15, ARL16, ARL17B, ARL2, ARL2BP, ARL3, ARL4A, ARL4C,
ARL4D, ARL5A, ARL5B, ARL6, ARL6IP1, ARL6IP4, ARL6IP5, ARL6IP6, ARL8A, ARL8B, ARLN, ARMC1, ARMC10, ARMC2, ARMC3, ARMC5, ARMC6, ARMC7, ARMC8, ARMC9, ARMCX1, ARMCX2, ARMCX3, ARMCX4, ARMCX5,
ARMCX6, ARMH1, ARMH3, ARMH4, ARNT, ARPC1A, ARPC2, ARPC3, ARPC4, ARPC5, ARPC5L, ARPIN, ARPP19, ARRB1, ARRB2, ARRDC1, ARRDC1-AS1, ARRDC2, ARRDC3, ARRDC4, ARSA, ARSB, ARSD, ARSF, ARSG,
ARSI, ARSJ, ARSK, ART1, ART4, ARTN, ARV1, ARVCF, AS3MT, ASAH1, ASAP1, ASAP2, ASAP3, ASB1, ASB10, ASB11, ASB13, ASB14, ASB15, ASB2, ASB3, ASB4, ASB5, ASB6, ASB7,
ASB8, ASB9, ASCC1, ASCC2, ASCC3, ASCL2, ASCL4, ASF1A, ASF1B, ASH1L, ASH2L, ASIC2, ASIC4, ASIP, ASL, ASMT, ASMTL, ASNS, ASNSD1, ASPA, ASPDH, ASPG, ASPH, ASPHD1, ASPM,
ASPN, ASPRV1, ASPSCR1, ASRGL1, ASS1, ASTE1, ASTL, ASTN2, ASXL1, ASXL2, ASXL3, ATAD1, ATAD2, ATAD2B, ATAD3A, ATAD3B, ATAD3C, ATAD5, ATE1, ATF1, ATF2, ATF3, ATF4, ATF5, ATF6,
ATF6B, ATF7, ATF7IP, ATF7IP2, ATG10, ATG101, ATG12, ATG13, ATG14, ATG16L1, ATG16L2, ATG2A, ATG2B, ATG3, ATG4A, ATG4B, ATG4C, ATG4D, ATG5, ATG7, ATG9A, ATIC, ATL1, ATL2, ATL3,
ATM, ATMIN, ATN1, ATOH7, ATOH8, ATOSA, ATOSB, ATOX1, ATP10A, ATP10D, ATP11A, ATP11AUN, ATP11B, ATP11C, ATP12A, ATP13A1, ATP13A2, ATP13A3, ATP13A4, ATP13A5, ATP1A1, ATP1A2, ATP1A3, ATP1A4, ATP1B1,
ATP1B2, ATP1B3, ATP1B4, ATP23, ATP2A1, ATP2A2, ATP2A3, ATP2B1, ATP2B2, ATP2B3, ATP2B4, ATP2C1, ATP2C2, ATP4A, ATP4B, ATP5F1A, ATP5F1B, ATP5F1C, ATP5F1D, ATP5F1E, ATP5F1EP2, ATP5IF1, ATP5MC1, ATP5MC2, ATP5MC3,
ATP5ME, ATP5MF, ATP5MG, ATP5MJ, ATP5MK, ATP5PB, ATP5PD, ATP5PF, ATP5PO, ATP6AP1, ATP6AP1L, ATP6AP2, ATP6V0A1, ATP6V0A2, ATP6V0A4, ATP6V0B, ATP6V0C, ATP6V0D1, ATP6V0D2, ATP6V0E1, ATP6V0E2, ATP6V1A, ATP6V1B1, ATP6V1B2, ATP6V1C1,
ATP6V1C2, ATP6V1D, ATP6V1E1, ATP6V1F, ATP6V1G1, ATP6V1G2, ATP6V1H, ATP7A, ATP7B, ATP8A1, ATP8B1, ATP8B2, ATP8B3, ATP8B4, ATP9A, ATP9B, ATPAF1, ATPAF2, ATPSCKMT, ATR, ATRAID, ATRIP, ATRN, ATRNL1, ATRX,
ATXN1, ATXN10, ATXN1L, ATXN2, ATXN2L, ATXN3, ATXN3L, ATXN7, ATXN7L1, ATXN7L2, ATXN7L3, AUH, AUNIP, AUP1, AURKA, AURKAIP1, AURKB, AUTS2, AVEN, AVIL, AVL9, AVPI1, AVPR1B, AXDND1, AXIN1,
AXIN2, AXL, AZGP1, AZI2, AZIN1, AZIN2, AZU1, B1AKH7, B1B108, B2M, B3GALNT1, B3GALNT2, B3GALT2, B3GALT5, B3GALT6, B3GAT1, B3GAT2, B3GAT3, B3GLCT, B3GNT1, B3GNT3, B3GNT5, B3GNT6, B3GNT7, B3GNT9,
B4DH84, B4DLE8, B4DNW2, B4DUG6, B4GALNT2, B4GALT1, B4GALT2, B4GALT3, B4GALT4, B4GALT5, B4GALT6, B4GALT7, B5MC12, B8ZZR3, B8ZZS3, B8ZZY5, B9A019, B9D1, B9D2, BAALC, BAAT, BABAM1, BABAM2, BACE1, BACE2,
BACH1, BACH2, BAD, BAG1, BAG2, BAG3, BAG4, BAG5, BAG6, BAHCC1, BAHD1, BAIAP2, BAIAP2L1, BAIAP2L2, BAIAP3, BAK1, BAMBI, BANF1, BANF2, BANP, BAP1, BARD1, BARHL1, BARHL2, BARX2,
BASP1, BATF, BATF2, BATF3, BAX, BAZ1A, BAZ1B, BAZ2A, BAZ2B, BBC3, BBLN, BBOF1, BBOX1, BBS1, BBS10, BBS12, BBS2, BBS4, BBS5, BBS7, BBS9, BBX, BCAM, BCAN, BCAP29,
BCAP31, BCAR1, BCAR3, BCAS2, BCAS3, BCAS4, BCAT1, BCAT2, BCCIP, BCDIN3D, BCHE, BCKDHA, BCKDHB, BCKDK, BCL10, BCL11A, BCL2, BCL2A1, BCL2L1, BCL2L11, BCL2L12, BCL2L13, BCL2L15, BCL2L2, BCL3,
BCL6, BCL6B, BCL7A, BCL7B, BCL7C, BCL9, BCL9L, BCLAF1, BCLAF3, BCO2, BCOR, BCORL1, BCR, BCS1L, BDH1, BDH2, BDKRB1, BDKRB2, BDNF, BDP1, BEAN1, BECN1, BEGAIN, BEND3, BEND4,
BEND5, BEND6, BEND7, BEST1, BEST2, BEST3, BET1, BET1L, BEX1, BEX2, BEX3, BEX4, BEX5, BFAR, BFSP1, BFSP2, BGN, BHLHA9, BHLHE22, BHLHE23, BHLHE40, BHLHE41, BICC1, BICD1, BICD2,
BICDL1, BICDL2, BICRA, BICRAL, BID, BIK, BIN1, BIN2, BIN3, BIRC2, BIRC3, BIRC5, BIRC6, BIRC7, BIRC8, BIVM, BKGD, BLCAP, BLK, BLM, BLMH, BLNK, BLOC1S1, BLOC1S2, BLOC1S3,
BLOC1S4, BLOC1S6, BLTP1, BLTP2, BLTP3A, BLTP3B, BLVRA, BLVRB, BLZF1, BMAL1, BMAL2, BMERB1, BMF, BMI1, BMP1, BMP2, BMP2K, BMP3, BMP4, BMP5, BMP6, BMP7, BMP8A, BMP8B, BMPER,
BMPR1A, BMPR1B, BMPR2, BMS1, BMX, BNC1, BNC2, BNIP1, BNIP2, BNIP3, BNIP3L, BNIP5, BNIPL, BOC, BOD1, BOD1L1, BOK, BOLA1, BOLA2, BOLA2B, BOLA3, BORA, BORCS5, BORCS6, BORCS7,
BORCS8-MEF2B, BPGM, BPHL, BPI, BPIFA2, BPIFB6, BPNT1, BPNT2, BPTF, BRAF, BRAP, BRAT1, BRCA1, BRCA2, BRCC3, BRD1, BRD10, BRD2, BRD3, BRD4, BRD7, BRD8, BRD9, BRDT, BRF1,
BRF2, BRI3, BRI3BP, BRICD5, BRINP3, BRIP1, BRIX1, BRME1, BRMS1, BRMS1L, BROX, BRPF1, BRPF3, BRS3, BRSK1, BRSK2, BRWD1, BRWD3, BSCL2, BSDC1, BSG, BSN, BSPH1, BSPRY, BST1,
BST2, BSX, BTAF1, BTBD1, BTBD10, BTBD16, BTBD18, BTBD19, BTBD2, BTBD3, BTBD6, BTBD7, BTBD8, BTBD9, BTD, BTF3, BTF3L4, BTG1, BTG2, BTG3, BTK, BTN2A1, BTN2A2, BTN3A1, BTN3A2,
BTN3A3, BTNL8, BTNL9, BTRC, BUB1, BUB1B, BUB3, BUD13, BUD23, BUD31, BYSL, BZW1, BZW2, C10orf120, C10orf62, C10orf67, C10orf71, C10orf88, C10orf90, C11orf24, C11ORF48, C11orf52, C11orf58, C11orf65, C11orf68,
C11orf91, C11orf96, C12orf42, C12orf43, C12orf56, C12orf57, C12orf60, C12orf76, C14orf119, C14orf180, C14orf39, C14orf93, C15orf32, C15orf40, C15orf61, C16orf46, C16orf78, C16orf86, C16orf89, C16orf96, C17orf100, C17orf58, C17orf75, C17orf78, C18ORF21,
C18orf32, C18orf54, C18orf63, C19orf12, C19orf18, C19orf25, C19orf33, C19orf38, C19orf44, C19orf47, C19orf48P, C19orf53, C1D, C1GALT1, C1GALT1C1, C1orf105, C1orf115, C1orf116, C1orf122, C1orf159, C1orf162, C1orf174, C1orf185, C1orf198, C1orf21,
C1orf216, C1orf220, C1orf226, C1orf35, C1orf50, C1orf52, C1orf54, C1orf56, C1orf74, C1orf94, C1QA, C1QB, C1QBP, C1QC, C1QL2, C1QL3, C1QTNF1, C1QTNF12, C1QTNF2, C1QTNF6, C1QTNF7, C1QTNF9, C1QTNF9B, C1R, C1RL,
C1S, C2, C20orf144, C20orf202, C20orf96, C21orf140, C21orf58, C21orf91, C22orf15, C22orf23, C22orf39, C22orf46P, C2CD2, C2CD2L, C2CD3, C2CD4B, C2CD5, C2orf15, C2orf42, C2orf66, C2orf68, C2orf69, C2orf72, C2orf76, C2orf80,
C2orf81, C3, C3AR1, C3orf18, C3orf22, C3orf38, C3orf49, C3orf52, C3orf62, C3orf70, C3orf80, C4A, C4B, C4BPA, C4BPB, C4orf33, C4orf36, C4orf46, C4orf51, C5, C5AR1, C5AR2, C5orf15, C5orf22, C5orf24,
C5orf34, C5orf46, C5orf47, C5orf52, C5orf58, C5orf63, C6, C6orf118, C6orf120, C6orf132, C6orf136, C6orf163, C6orf52, C6orf58, C6orf62, C6orf89, C7, C7orf25, C7orf57, C8A, C8B, C8G, C8orf33, C8orf34, C8orf44,
C8orf48, C8orf58, C8orf76, C8orf82, C9, C9IZ59, C9J1J8, C9J9V8, C9JKK2, C9JYP6, C9orf153, C9orf163, C9orf40, C9orf43, C9orf72, C9orf78, C9orf85, CA1, CA10, CA11, CA12, CA13, CA14, CA2, CA3,
CA4, CA5B, CA7, CA8, CA9, CAAP1, CAB39, CAB39L, CABCOCO1, CABIN1, CABLES1, CABLES2, CABP1, CABP4, CABP5, CABP7, CACFD1, CACHD1, CACNA1C, CACNA1D, CACNA1E, CACNA1G, CACNA1H, CACNA2D1, CACNA2D2,
CACNA2D3, CACNA2D4, CACNB1, CACNB2, CACNB3, CACNB4, CACNG1, CACNG3, CACNG4, CACNG5, CACNG6, CACTIN, CACUL1, CACYBP, CAD, CADM1, CADM2, CADM3, CADM4, CADPS, CADPS2, CAGE1, CALB2, CALCOCO1, CALCOCO2,
CALCR, CALCRL, CALD1, CALHM1, CALHM2, CALHM3, CALHM4, CALHM5, CALHM6, CALM1, CALM2, CALM3, CALML3, CALML4, CALML6, CALN1, CALR, CALU, CALY, CAMK1, CAMK1D, CAMK1G, CAMK2A, CAMK2D, CAMK2G,
CAMK2N1, CAMK4, CAMKK1, CAMKK2, CAMKMT, CAMLG, CAMP, CAMSAP1, CAMSAP2, CAMSAP3, CAMTA1, CAMTA2, CAND1, CAND2, CANT1, CANX, CAP1, CAP2, CAPG, CAPN1, CAPN10, CAPN11, CAPN13, CAPN14, CAPN15,
CAPN2, CAPN3, CAPN5, CAPN6, CAPN7, CAPN8, CAPN9, CAPNS1, CAPRIN1, CAPRIN2, CAPS, CAPS2, CAPSL, CAPZA1, CAPZA2, CAPZB, CARD10, CARD11, CARD14, CARD16, CARD19, CARD6, CARD8, CARD9, CARF,
CARHSP1, CARINH, CARM1, CARMIL1, CARMIL2, CARMIL3, CARNMT1, CARS1, CARS2, CARTPT, CASC3, CASD1, CASK, CASKIN1, CASKIN2, CASP1, CASP10, CASP14, CASP16P, CASP2, CASP3, CASP4, CASP5, CASP6, CASP7,
CASP8, CASP9, CASQ1, CASQ2, CASS4, CAST, CASTOR1, CASTOR2, CASZ1, CAT, CATIP, CATSPER2, CATSPER4, CATSPERB, CATSPERE, CATSPERG, CATSPERQ, CATSPERT, CATSPERZ, CAV1, CAV2, CAV3, CAVIN1, CAVIN2, CAVIN3,
CAVIN4, CBFA2T2, CBFA2T3, CBFB, CBL, CBLB, CBLC, CBLIF, CBLL1, CBLN3, CBR1, CBR3, CBR4, CBS, CBX1, CBX2, CBX3, CBX4, CBX5, CBX6, CBX7, CBX8, CBY1, CBY2, CC2D1A,
CC2D1B, CC2D2A, CCAR1, CCAR2, CCBE1, CCDC102A, CCDC102B, CCDC106, CCDC107, CCDC110, CCDC112, CCDC116, CCDC117, CCDC12, CCDC120, CCDC121, CCDC122, CCDC124, CCDC125, CCDC126, CCDC127, CCDC13, CCDC134, CCDC136, CCDC137,
CCDC138, CCDC14, CCDC140, CCDC141, CCDC142, CCDC144A, CCDC144NL, CCDC146, CCDC148, CCDC149, CCDC15, CCDC150, CCDC152, CCDC154, CCDC157, CCDC158, CCDC159, CCDC160, CCDC163, CCDC167, CCDC17, CCDC170, CCDC171, CCDC172, CCDC174,
CCDC175, CCDC178, CCDC18, CCDC180, CCDC181, CCDC182, CCDC183, CCDC184, CCDC185, CCDC186, CCDC190, CCDC191, CCDC198, CCDC22, CCDC24, CCDC25, CCDC27, CCDC28A, CCDC28B, CCDC3, CCDC30, CCDC32, CCDC34, CCDC38, CCDC39,
CCDC40, CCDC42, CCDC43, CCDC47, CCDC50, CCDC51, CCDC57, CCDC59, CCDC6, CCDC61, CCDC62, CCDC63, CCDC66, CCDC68, CCDC69, CCDC7, CCDC71, CCDC73, CCDC74A, CCDC77, CCDC78, CCDC8, CCDC80, CCDC81, CCDC82,
CCDC83, CCDC85A, CCDC85B, CCDC85C, CCDC86, CCDC88A, CCDC88B, CCDC88C, CCDC89, CCDC9, CCDC90B, CCDC91, CCDC92, CCDC93, CCDC97, CCDC9B, CCHCR1, CCIN, CCK, CCKAR, CCKBR, CCL1, CCL13, CCL14, CCL17,
CCL18, CCL2, CCL21, CCL23, CCL28, CCL3, CCL3L1, CCL4, CCL4L1, CCL5, CCL8, CCM2, CCM2L, CCN1, CCN2, CCN4, CCNA2, CCNB1, CCNB1IP1, CCNB2, CCNB3, CCNC, CCND1, CCND2, CCND3,
CCNDBP1, CCNE1, CCNE2, CCNF, CCNG1, CCNG2, CCNH, CCNI, CCNI2, CCNJ, CCNJL, CCNK, CCNL1, CCNL2, CCNP, CCNQ, CCNT1, CCNT2, CCNY, CCNYL1, CCP110, CCR1, CCR10, CCR2, CCR4,
CCR6, CCR7, CCR9, CCRL2, CCS, CCSAP, CCSER1, CCSER2, CCT2, CCT3, CCT4, CCT5, CCT6A, CCT6B, CCT7, CCT8, CCT8L2, CCZ1, CCZ1B, CD101, CD109, CD14, CD151, CD160, CD163,
CD163L1, CD164, CD180, CD19, CD1A, CD1B, CD1E, CD200, CD200R1, CD209, CD22, CD244, CD247, CD248, CD274, CD276, CD28, CD2AP, CD2BP2, CD300A, CD300C, CD300E, CD300LD, CD300LD-AS1, CD300LF,
CD300LG, CD302, CD320, CD33, CD34, CD36, CD37, CD3E, CD3G, CD4, CD40, CD44, CD46, CD47, CD48, CD52, CD53, CD55, CD58, CD59, CD5L, CD63, CD68, CD69, CD7,
CD72, CD74, CD79A, CD79B, CD80, CD81, CD82, CD83, CD84, CD86, CD8B, CD9, CD93, CD99, CD99L2, CDA, CDADC1, CDAN1, CDC123, CDC14A, CDC14B, CDC16, CDC20, CDC20B, CDC23,
CDC25A, CDC25B, CDC25C, CDC26, CDC27, CDC34, CDC37, CDC37L1, CDC40, CDC42, CDC42BPA, CDC42BPB, CDC42BPG, CDC42EP1, CDC42EP2, CDC42EP3, CDC42EP4, CDC42EP5, CDC42SE1, CDC42SE2, CDC45, CDC50A, CDC50B, CDC5L, CDC6,
CDC7, CDC73, CDCA2, CDCA3, CDCA4, CDCA5, CDCA7, CDCA7L, CDCA8, CDCP1, CDH1, CDH10, CDH11, CDH12, CDH13, CDH15, CDH17, CDH18, CDH19, CDH2, CDH20, CDH22, CDH23, CDH24, CDH26,
CDH3, CDH4, CDH5, CDH6, CDH7, CDH9, CDHR1, CDHR2, CDHR4, CDIN1, CDIP1, CDIPT, CDK1, CDK10, CDK11A, CDK12, CDK13, CDK14, CDK15, CDK16, CDK17, CDK18, CDK19, CDK2, CDK20,
CDK2AP1, CDK2AP2, CDK4, CDK5, CDK5RAP1, CDK5RAP2, CDK5RAP3, CDK6, CDK7, CDK8, CDK9, CDKAL1, CDKL1, CDKL2, CDKL3, CDKL4, CDKL5, CDKN1A, CDKN1B, CDKN1C, CDKN2A, CDKN2AIP, CDKN2B, CDKN2C, CDKN2D,
CDKN3, CDNF, CDO1, CDON, CDPF1, CDR2, CDR2L, CDRT15, CDRT4, CDS1, CDS2, CDSN, CDT1, CDV3, CDYL, CDYL2, CEACAM1, CEACAM16, CEACAM18, CEACAM19, CEACAM21, CEACAM3, CEACAM4, CEACAM5, CEACAM6,
CEACAM7, CEBPB, CEBPD, CEBPE, CEBPG, CEBPZ, CEBPZOS, CECR2, CEL, CELA2A, CELA2B, CELA3A, CELA3B, CELF1, CELF2, CELF3, CELF6, CELSR2, CELSR3, CEMIP, CEMIP2, CEMP1, CENATAC, CEND1, CENPA,
CENPB, CENPBD1P, CENPC, CENPE, CENPF, CENPH, CENPI, CENPK, CENPL, CENPM, CENPN, CENPO, CENPP, CENPQ, CENPT, CENPU, CENPV, CENPW, CEP104, CEP112, CEP120, CEP126, CEP128, CEP131, CEP135,
CEP15, CEP152, CEP162, CEP164, CEP170, CEP170B, CEP192, CEP20, CEP250, CEP290, CEP295, CEP350, CEP41, CEP43, CEP44, CEP55, CEP57, CEP57L1, CEP63, CEP68, CEP70, CEP72, CEP76, CEP78, CEP83,
CEP85, CEP85L, CEP89, CEP97, CEPT1, CERCAM, CERK, CERKL, CERS2, CERS3, CERS4, CERS5, CERS6, CERT1, CES1, CES2, CES3, CES4A, CES5A, CETN1, CETN2, CETN3, CETP, CFAP107, CFAP119,
CFAP144, CFAP144P1, CFAP157, CFAP161, CFAP184, CFAP20, CFAP210, CFAP221, CFAP251, CFAP263, CFAP298, CFAP299, CFAP300, CFAP36, CFAP410, CFAP418, CFAP44, CFAP45, CFAP46, CFAP47, CFAP52, CFAP53, CFAP54, CFAP61, CFAP68,
CFAP70, CFAP77, CFAP90, CFAP91, CFAP92, CFAP95, CFAP96, CFAP97, CFB, CFD, CFDP1, CFH, CFHR1, CFHR2, CFHR5, CFI, CFL1, CFL2, CFLAR, CFP, CFTR, CGA, CGAS, CGB1, CGB2,
CGB3, CGB5, CGB7, CGB8, CGGBP1, CGN, CGNL1, CGREF1, CGRRF1, CH25H, CHAC1, CHADL, CHAF1A, CHAF1B, CHAMP1, CHAT, CHCHD1, CHCHD2, CHCHD3, CHCHD4, CHCHD5, CHCHD6, CHCHD7, CHD1, CHD1L,
CHD2, CHD3, CHD4, CHD5, CHD6, CHD7, CHD8, CHD9, CHDH, CHEK1, CHEK2, CHERP, CHFR, CHGB, CHI3L1, CHI3L2, CHIA, CHIC1, CHIC2, CHID1, CHIT1, CHKA, CHL1, CHLSN, CHM,
CHML, CHMP1A, CHMP2A, CHMP2B, CHMP3, CHMP4B, CHMP4C, CHMP5, CHMP6, CHMP7, CHN1, CHN2, CHODL, CHORDC1, CHP1, CHP2, CHPF, CHPF2, CHPT1, CHRAC1, CHRD, CHRDL1, CHRDL2, CHRM1, CHRM2,
CHRM3, CHRM5, CHRNA1, CHRNA10, CHRNA3, CHRNA4, CHRNA5, CHRNA7, CHRNB1, CHRNB3, CHRNE, CHST1, CHST10, CHST11, CHST12, CHST14, CHST15, CHST2, CHST3, CHST7, CHST8, CHST9, CHSY1, CHSY3, CHTF18,
CHTF8, CHTOP, CHUK, CHURC1-FNTB, CIAO1, CIAO2A, CIAO2B, CIAO3, CIAPIN1, CIART, CIB1, CIB2, CIB3, CIB4, CIBAR1, CIC, CIDEB, CIDEC, CIITA, CILK1, CILP, CILP2, CIMAP1A, CIMAP1B, CIMAP1C

Set: Placenta
